Organism: Drosophila melanogaster
Source: FlyEnrichr library GO Biological Process GeneRIF Predicted zscore
Set type: genes predicted for the term from their co-expression with genes already linked to it

Genes (35):
achi Ack ana1 asl Atg16 Cap-D2 chb cmet cnn Ddx1 Iswi Klp61F Klp67A kto Lam MCPH1 mei-S332 Miro neb nesd Pen Prx4 Psn rept SAK
Snup sti Strip tilB Ube3a Ubi-p63E vis Vps8 XNP YME1L

Gene set: axoneme assembly (GO:0035082)
